ZNF260 (zinc finger protein 260)
Homo sapiens, ChEA3 tissue library, osteoblast

Content: genes co-expressed with the factor in samples of this tissue

Co-expressed genes (300):
ZNF322, SENP6, PHF20L1, PLEKHA8, ZMYND11, DNAJB14, RIMOC1, COG5, CUL5, ZNF770, RSPRY1, TNKS2, DPY19L3, ATAD1, KMT5B, GSK3B, ZNF112, SIKE1, ZNF134, LATS1, GNAQ, ZBTB11, BTBD7, ZNF24, DICER1,
FBXO30, RBAK, RNF217, MTDH, ZNF146, SCAF11, ZNF623, TRAPPC11, KLHL9, SCYL2, CAMSAP2, ZNF25, USP47, URI1, TMCC1, GPBP1L1, ZNF569, TBCEL, PDZD8, PTAR1, MAN1A2, ZNF181, FEM1B, PRKACB, CCDC186,
NUFIP2, ZNF420, KLHDC10, DAAM1, MSANTD4, MAP4K5, ATF2, USP38, DDI2, RNF41, UTP14C, NEMF, PABIR1, RAB3GAP2, ANKRD50, XPOT, RNF19A, ZNF566, MTMR9, KLHL28, ATF6, LCA5, AP5M1, COG3, TMEM168,
ZNF41, RC3H2, CMTR2, SHOC2, YTHDF3, CGGBP1, UFL1, ZNF81, IDE, PPP2R5E, ANKRD13C, EFR3A, CCDC126, ODR4, ZNF615, KBTBD7, WWP1, FHIP2A, ALDH1L2, DYM, DCAF10, KIAA0232, RAB2A, SRPK2, ICE1,
HECTD2, TASOR2, ZKSCAN2, ZNF613, CDC42BPA, ZMYM4, MFAP3, RAD17, IMPACT, TRIM13, SETD2, UBE3A, ZBTB6, GPX8, SEC24B, ZNF12, ZMPSTE24, DCUN1D4, ZNF329, EDEM3, CCNT2, LMBR1, DNAJC10, ZNF879, SPAST,
ELMOD2, XPR1, SOS1, STAM2, VPS36, MIA3, BRAF, DPP8, RAB6A, ZNF614, ZNF197, ZFR, ARID4B, RALGAPB, COL5A2, ZNF616, FNDC3B, ZBTB33, FECH, ZNF287, NIPBL, GTF2A1, ZNF507, LPGAT1, EDIL3,
ZNF45, BPTF, HIPK1, ZBTB10, ZNF354C, FBXW11, AFF4, VCAN, FAM220A, ARB2A, SLC30A5, TMEM117, EXD2, CASD1, EXOC5, ZNF449, PAWR, PRKAB2, ZNF84, SEL1L, MBLAC2, SOS2, MAP9, HCFC2, RBM41,
TMEM181, CCSER2, UBR3, CILK1, FYTTD1, SKIC3, ARMCX5, DHX29, GAREM1, MACO1, SMARCAD1, FBXO11, KLHL20, CSNK1G3, MED13, PARG, TAOK1, RP11-113D6.10, SPRED1, ZFP69B, ITGAV, BRD10, TRIP11, RSF1, ZNF518A,
ZNF800, SGPP1, CEP290, TMX3, ZNF235, KIDINS220, NCKAP1, SEPTIN11, MICU3, ZNF570, SRGAP2C, ZMYM5, TMEM260, PPP4R3B, CEBPG, SPTLC1, RAB30, ZFP69, SMC5, C5orf24, AKAP11, RNF180, LPP, ZKSCAN1, SLC30A9,
ZSCAN21, EFCAB10, DESI2, TMEM267, SEC31A, PUM1, DNAJC3, CLCC1, GPATCH2L, CCDC6, HMG20A, HYCC2, TM9SF3, ZNF644, TM9SF2, ZHX1, ABHD13, IREB2, STX6, ZNF561, SLC37A3, THUMPD1, ENAH, FSTL1, AZIN1,
ZNF30, DBT, ROCK1, TERF1, RHOT1, KIF1B, ZC2HC1A, SH3GLB1, PTP4A1, GABPA, PAFAH1B1, RNF6, KDM5B, EPC2, ATRN, ATAD2B, AMMECR1L, FAR1, NF1, LEMD3, MAP3K7, NAP1L3, NAA30, BMPR2, DCAF17,
VEZT, ZNF597, CCDC174, ZNF189, ZFYVE16, ZNF248, CTTNBP2NL, FRS2, USP42, CAPN7, ZZZ3, PIK3CA, ZNF491, RAB3GAP1, CBLL1, KRAS, ZDHHC21, ANKIB1, PPP1R15B, CFAP97, FERMT2, ZNF234, CSPP1, RAB18, RANBP2
